# PD033637

Organism: Homo sapiens
Source: Probes & Drugs

Targets (5):
- DRD1 (dopamine receptor D1): biochemical pActivity 6.16
- DRD2 (dopamine receptor D2): biochemical pActivity 6.16
- DRD3 (dopamine receptor D3): biochemical pActivity 6.16
- DRD4 (dopamine receptor D4): biochemical pActivity 6.16
- DRD5 (dopamine receptor D5): biochemical pActivity 6.16
